Organism: Mus musculus
Source: miEAA, miRWalk GO mature

microRNAs (3):
mmu-let-7b-5p, mmu-miR-15a-5p, mmu-miR-340-5p

microRNA set: GO0055056 d glucose transmembrane transporter activity
